Organism: Homo sapiens
Source: ChIP-Atlas target genes
Method: ChIP-seq peaks within 1 kb of the transcription start site, averaged over public experiments; at most 1,000 genes are listed

Genes ranked by mean peak score (1000):
RALBP1, NPAS4, IQSEC3, XKR7, HTR5A, DNAJC22, GLRA1, L1CAM, MTRNR2L2, RAB37, UBE4B, CELSR3, CPLX2, ATP5F1E, PPP2CA, EPHA10, SCRT1, SLC25A10, CAMK1, CHGB, ERCC6, MTRNR2L8, SST, PKLR, WDR74,
BARHL1, SNAP25, MAPK8IP2, GDAP1L1, GPR39, TBC1D22A, NPPB, VGF, BMF, CRYZL2P-SEC16B, NTSR2, LHFPL5, SYNJ1, GRM1, TTC14, FBXO32, PTPRN, UNC80, CCDC92B, CYB5R4, CXCL2, HES3, MED23, STAT3, PLEKHM3,
SRRM3, CHRNB2, VWC2L, ANK1, HPCA, IRF9, CDK5RAP1, SPSB4, STX16, KANSL3, OGDHL, SLC45A4, PRMT5, MFN1, SCRT2, SLC39A3, ABI1, STMN3, LRRC59, KCNK12, POLR2J3, TACO1, CCNC, RANBP3, ABCC6,
GTF3C3, FRA10AC1, SIRT4, PDE1C, ADPRS, SLC12A5, FAM227B, DTWD1, SLC7A6OS, PRMT7, CDC5L, SVOP, DPY19L4, FAM53C, CDC25C, DNAJC6, TMEM242, PSMF1, SEZ6, MTF2, TSPAN10, NPLOC4, SNAPC1, PEX3, ADAT2,
INTS12, GSTCD, RBBP9, NDUFAF5, ESF1, ESPNL, NRSN1, DCAF10, COX16, HS3ST2, RABGGTA, IPO4, TRIP4, NME1-NME2, NME1, CHGA, ATG5, AHCTF1, RAB5IF, TEFM, RAD54L2, SNRPB2, TUBAL3, DDX1, SF3A3,
CCDC88A, NUF2, FOXJ3, KCNH6, AP3S2, RTEL1, GJA10, OPA1, VTA1, NMBR, AARS2, MMP24, CRH, MARCHF4, RPS7, MTIF2, PIK3R3, NUP54, PDE4C, RASSF6, ACSM1, SAR1B, TPH2, NEURL2, CTSA,
MRPS31, MRPL39, USPL1, HMGB1, EIF2D, TRMT61B, RBM45, TOP3B, SH2B2, RBM28, AAR2, NCOA3, WDR36, MRPL44, PGAP2, EEF2K, DSTYK, WASHC2C, AP3B2, MFF, METTL9, KDM3A, NDUFA12, MRPL58, SMARCD2,
MNAT1, SNRPB, GSTA4, SCGN, CHRM4, SSBP1, TIGD1, EIF4E2, TATDN3, NSL1, MOB4, DUS2, DDX28, ANKRD36C, NHLRC1, TPRKB, MRPS18C, HELQ, SCFD1, IFT56, C4B_2, C4B, NOL7, LEMD3, DTD2,
PTPRS, OPRM1, KDM1A, COPS7B, COMMD2, TMA16, R3HCC1, KATNA1, CHID1, TMEM181, GCFC2, DCP1A, NOC3L, ZFAND5, PGBD5, DPH6, SCAMP5, H4C12, SMG8, HMGN4, GPR6, GRM2, CCNL1, SNRPD1, TSLIG3B,
SLC24A1, INTS14, RFC1, HEMK2, DMAP1, PTPN4, ABHD4, STX18, NUP153, HDAC2, BICDL1, AATF, COPS8, GOT2, G6PC3, SDR39U1, LRRC37A3, CPPED1, TMEM120A, IPO13, RPL27, KDM2A, PFDN4, ATP5MC2, NRL,
POLR2C, E2F6, INTS5, TRIM74, LOC110384692, C4A, SF3B6, FAM228B, C17orf75, ZNF337, INSM2, MAML2, CTNNB1, SLC25A21, SEC14L1, POLDIP3, ZNF165, FITM2, DCAF11, NDUFAF1, CPNE9, NCBP3, SLC44A1, RBBP5, NUP107,
RANBP2, HEATR5A, VNN3P, CASS4, GRIA2, CMTR2, GPR78, NDUFS3, LONP2, KBTBD4, ABCC11, USP30, ZNF843, ANKAR, NSFL1C, DRAP1, C11orf68, ANKRD36, MRPL40, HIRA, PSMD6, GINS1, PET117, KAT14, POLR3E,
CCAR2, CDIP1, KLF11, PSMD3, DRG2, BAIAP2, COMMD1, TUBD1, RPS6KB1, DUS1L, USP14, RNF130, SYP, TBC1D19, SLC35A3, SRP68, KCNH4, LSG1, ABCA3, NFAT5, ZSCAN12, UCHL5, RO60, GREB1, TSEN15,
RUSF1, KNL1, MBNL2, TANK, MARCHF7, SDHAF3, CSTF1, AURKA, VPS25, CPNE4, NET1, TRDMT1, TBC1D13, NDUFS5, ZNF341, PPP4R3B, GPCPD1, CWC25, SULT1A4, SULT1A3, ABHD12, POLR1H, UTP3, IFT38, MRPS14,
VPS4A, RPL38, MITD1, EXOSC6, TMEM41A, BPTF, ESYT3, NPDC1, MRPS23, TTI2, SLC30A6, CCDC59, ARL6IP1, PDXP, TBL3, POLE4, SNAP47, JMJD4, EIF3G, TOMM5, FANCD2, TRPM7, HRH3, ABHD16A, MRPL21,
IGHMBP2, OTUD7B, COPS4, GTF2H2, HBQ1, H4C3, BMS1, EXOC2, RRP1B, NDUFS4, HSF2BP, SCAND1, FAM43B, EIF3CL, EIF3C, DEF6, CRB1, CCDC107, S100A8, GTF2H2C_2, AKAIN1, NAGK, PKP4, NSG2, RRN3,
PPM1H, LOC112694756, EXD2, YARS1, S100PBP, MIA2, UTP11, CX3CL1, RETSAT, SPATA18, ANKRD40, NMS, SOS1, MEMO1, GARS1, TSFM, PCID2, MDP1, CUL4A, CA5A, SRP54, RPL10A, NABP1, ZNFX1, WDR24,
TSSK6, NDUFA13, WDR11, CDIPT, ATP6V1B2, ZNF286A, SCG3, GGA2, LDAH, ARL8B, NOL10, DHDDS, PLS1, H4C15, H4C14, CRLS1, LAMP1, FEM1C, EDC4, AURKAIP1, BIRC5, ZNF391, TAF5, FUS, RPTOR,
SUPT3H, MRPL53, C12orf57, BUB1, H4C11, ARFGEF2, TRIM46, RHOT1, KRTCAP2, ATXN2L, TRIM67, EAPP, SPEF2, GTF2H2C, ZMYND8, RFFL, NDUFS7, WTAP, TAMM41, SOD2, SLC22A4, ABT1, UBA52, TRIM50, SPRYD7,
HAAO, ATXN1L, ANGEL1, STAT1, H4C8, ZER1, UQCC6, SPOP, RMND5A, KLHL12, IARS1, DHRS4, PGRMC2, NUDT15, HECTD1, ZMPSTE24, TRMU, TRIB1, SECISBP2L, MTERF1, VPS33A, EIF2B5, PRRG2, NOSIP, SLCO4C1,
ICE2, C8orf33, CRBN, PYURF, PIGY, HERC3, NUS1, EIF2B3, C19orf53, SPATA2, KIAA1586, FOXQ1, RAD50, PYROXD2, NGEF, TTC4, MYCBP2, MRPL3, FAM133B, CTXN2, ACTR3, UBE2Q1, EFCAB13, SLC16A3, IDH3B,
SLC25A51, PRKAR1B, PRCP, ZNF23, TVP23B, TOB2, TGIF1, WASHC2A, HDAC4, TDP2, ACOT13, SREK1IP1, CWC27, GALK2, VPS72, ZNF292, SUGCT, NCOA5, MPLKIP, TNFRSF21, GFM1, TOR1AIP1, NSA2, HMGA1, GFM2,
CUL9, CCDC88C, TCAF2, SLC33A1, LAMTOR5, NDUFAB1, SARAF, CCT4, INO80B, HSD17B7, DYM, TUBE1, FAM229B, DAGLB, MYL6, KIF16B, HS1BP3, PAFAH2, ZNF212, ZNG1B, SYNDIG1L, THUMPD1, TRIAP1, EVI5, DNAJC2,
SUMF1, RPL37, NEU4, CIAO2B, CES2, USP10, AQR, RNASEH1, REXO5, ERI2, TCF12, NGDN, G2E3, TNFSF4, FAAH, DNAJC25-GNG10, DNAJC25, GORASP2, NOXA1, NANP, IKZF3, HRC, DNMT3A, ZKSCAN2, SRFBP1,
PKIG, TRAF6, RAG1, CFAP418, KMT2C, ATP5F1B, ZCCHC7, RPL31, PAQR4, NAA20, MTLN, DNAH14, AGK, MRPS10, LARS2, SSNA1, FGA, ANAPC2, ZBTB45, HPCAL1, VRK2, LEMD2, H4C4, ZNF878, SURF6,
MFAP3, FAM114A2, PIP4P2, RGPD8, RGPD6, RGPD5, BNIP1, UFL1, RPS20, MDC1, LRRD1, APPBP2, TRIM37, KRR1, HEXA, SUGT1, NDUFC2-KCTD14, NDUFC2, EBPL, NFE2L2, ZCCHC3, RIF1, PBK, SSRP1, POLG,
RBM17, POLR2J, SEC23A, ZC3H6, TNS1, F7, RPS15, CTSH, PPIP5K2, GIN1, COPS2, GGT5, DCLRE1B, COX7A2, AP4B1, CLEC16A, ANAPC11, ALYREF, MARCHF3, USP4, HTR1A, CCDC86, UBFD1, KDM8, HINT3,
EARS2, TTPAL, FASTKD1, PAXBP1, ARL14EP, ZSCAN30, ADAM22, HEATR1, HNF1A, CEP120, RHOT2, HSF4, BOD1L1, TAB1, HIBCH, RCL1, OXR1, FMNL3, NSUN5, BRSK2, SF3B5, SAAL1, RRP15, SF3A2, PLEKHJ1,
GOSR1, TCIRG1, NOL11, GEMIN7, CLN3, ANKS4B, XKR4, MRPL19, CCDC138, ACIN1, STX8, CFAP52, EIF5A2, FRG1, ATIC, ALDH7A1, FANCL, ALKBH2, LRRC57, HAUS2, API5, SMC3, NCOA7, EEF1AKMT2, DNAJC24,
DCDC1, CTNNBL1, ATAD2B, SRP19, SH3GL1, RTTN, ZNF318, TUT1, METTL5, CHMP7, ASF1A, ZNF846, PDE4A, POFUT3, FRMD3, TM9SF1, ACSL3, LARP1, ZNF473, VRK3, PPIL4, MARCHF11, PTDSS1, MTERF3, GEMIN2,
EIF2AK1, AMZ2, HM13, ATP7B, ALG11, OXA1L, H2BC17, H2AC17, GADD45A, CASP8, RBSN, UCKL1, PARL, HBS1L, GMCL1, SLX9, DDX19B, FBLL1, DBI, C2orf76, PKN2, ARPC1A, TUBGCP3, RBM12, CPNE1,
FBXL17, ZNF451, ETV4, TPK1, SLBP, CLK1, SEZ6L2, PPM1D, FABP1, ASPHD1, RASA1, C6orf89, EIF3E, TTLL4, NOP58, ARNT, COMMD9, TMEM101, DIABLO, BRF2, KLHL20, TAF7, SNRPC, TTI1, RPRD1B,
IL15RA, ERLIN2, HNRNPD, ZSCAN9, UBOX5, FASTKD5, ZC3H10, SPRYD4, NID1, RUVBL1, PIGV, EEFSEC, TINF2, MEIS1, NXF1, UGT2B10, STK25, ITGB3BP, EFCAB7, DNPH1, AKAP1, ZSWIM7, TTC19, TMEM230, TIGD2,
SMIM26, RUNDC3A, PMVK, CDC16, ALG10B, TMEM186, PMM2, NHSL1, CCR7, C10orf88, APOH, HNRNPA1L2, EIF4A3, MRPS35, PTCD1, PACSIN2, CPSF4, SEC13, LONP1, CATSPERD, TRPC4AP, PSMG4, KCTD5, HUS1, ACAD9,
TVP23C, PIGH, PALB2, DCTN5, TMEM106B, AHCY, ZC3HC1, UGGT1, PSMD12, MST1, SACM1L, PMPCB, ZNF219, KIFC1, CCZ1B, RUSC2, NOP14, GRK4, WIZ, SLC25A3, FGFBP3, AGMAT, UGDH, DYNLT2, SAMD4B,
MRPL55, FAM162A, ERMARD, MIX23, ANGPTL8, VWA8, MBTPS2, HAPSTR1, BBS1, PRDX1, NDUFB7, VPS36, DNAJB2, VAMP4, EDEM2, ATR, TOX4, RAB2B, PDHB, MRPL38, HEY1, GTF2B, CGRRF1, C2orf69, ARID1A,
TEX261, SCAMP1, POGK, CMTR1, SUMO1, RWDD1, RINT1, DNER, ACBD4, PCNA, ATRN, ANP32E, ZNF425, ZNF398, ZFYVE27, CALM1, CAB39, FKBP4, TMEM248, MCAT, SETD4, FCF1, DPP8, AREL1, UQCC1,
PIKFYVE, RABGGTB, P4HA1, LMO7, FBXO34, CSTPP1, BAZ2B, NEK2, ANKEF1, RSRC1, RARS1, PSMB2, PIP4P1, NOC4L, DDX51, PRICKLE4, PCSK9, MKRN1, FRS3, AP3B1, TTC21B, RPL37A, FUT5, ESCO1, SCAF11,
DR1, CENPA, DPH7, CLTB, ZNG1E, ZNG1C, EPG5, DDX18, RPS13, PMS2, GID8, DIDO1, C3orf86P, AIMP2, MTHFD1L, VIRMA, POLR1F, LTV1, CLTC, TOMM22, SRSF11, OXSM, NGLY1, LRRC40, DNAJC11,
SNX17, EIF2B4, DPP10, RRP1, DHX40, SMG5, ID2, C2CD5, SLC35F5, LTBR, FBXO31, DHRS2, C18orf21, AP1G2, SEC22B, ZNF579, RPL5, MRPS16, LTA4H, ODC1, PRKDC, MCM4, KIF14, GPT2, ASB6

Factor: ZNF331 (zinc finger protein 331)
